Organism: Caenorhabditis elegans
Source: Gene Ontology annotations
Aspect: biological process
Evidence codes: IEA electronic annotation

Genes annotated directly (1):
- T04A8.7 (1,4-alpha-glucan branching enzyme): involved in, IEA

Further genes annotated to more specific terms (24):
- aagr-1 (P-type domain-containing protein)
- aagr-2 (P-type domain-containing protein)
- aagr-3 (Glucosidase II subunit alpha)
- agl-1 (Glycogen debranching enzyme)
- atg-10 (Ubiquitin-like-conjugating enzyme ATG10)
- atg-18 (Autophagy-related protein 18)
- atg-2 (Autophagy-related protein 2)
- atg-3 (Ubiquitin-like-conjugating enzyme ATG3)
- D1005.2 (UTP--glucose-1-phosphate uridylyltransferase)
- D2085.7 (Integrase)
- epg-6 (Ectopic P granules protein 6)
- epg-7 (Autophagy-related protein 11 C-terminal domain-containing protein)
- gsy-1 (Glycogen)
- gyg-1 (Glycogenin-1)
- gyg-2 (glycogenin glucosyltransferase)
- lgg-3 (Ubiquitin-like protein atg-12)
- oga-1 (protein O-GlcNAcase)
- ogt-1 (UDP-N-acetylglucosamine--peptide N-acetylglucosaminyltransferase;protein O-GlcNAc transferase)
- phka-1 (Phosphorylase b kinase regulatory subunit;putative phosphorylase b kinase regulatory subunit alpha)
- phkb-1 (Phosphorylase b kinase regulatory subunit)
- phkg-1 (Protein kinase domain-containing protein;phosphorylase kinase)
- pqm-1 (Zinc finger transcription factor pqm-1)
- pygl-1
- rml-1 (UTP--glucose-1-phosphate uridylyltransferase)

GO term: glucan metabolic process
The chemical reactions and pathways involving glucans, polysaccharides consisting only of glucose residues.
Identifier: GO:0044042
Synonyms: glucan metabolism
Parent terms: is a polysaccharide metabolic process
Child terms with annotated genes: glycogen metabolic process (25); glucan biosynthetic process (7); glucan catabolic process (13)
